Set: geometric
Species: Homo sapiens
Database: Harmonizome dataset GeneRIF Biological Term Annotations
Set type: biological term
Association: gene-biological term associations from literature-supported statements describing functions of genes
Measurement: association by literature curation

Genes (13):
LRP5, P2RX7, PROZ, POLB, TNFRSF1A, F9, ROCK1, VPS13B, ROCK2, UNG, MTHFR, TNFRSF11A, APEX1
